Ferroptosis suppressors, FerrDb: gene and evidence
Organism: Homo sapiens

HUWE1: Loss of Huwe1 in hepatocytes exacerbates ferroptosis in acute liver injury in mice [HUWE1 inhibits TfR1, TfR1 promotes Ferroptosis; validated; PMID 35260822]
MFN1: Mfn1 Alleviates Ferroptosis by Promoting Mitochondrial Fusion [MFN1 inhibits Ferroptosis; validated; PMID 35725978]
CERK: Ceramide Kinase Inhibition Drives Ferroptosis and Sensitivity to Cisplatin in Mutant KRAS Lung Cancer by Dysregulating VDAC-Mediated Mitochondria Function [CERK inhibits Ferroptosis; validated; PMID 35560154]
AXL: AXL inhibition induces ferroptosis [AXL inhibits Ferroptosis; validated; PMID 35332208]
G3BP1: It was indicated the G3BP1 dysfunction aggravates the cell ferroptosis (Figure 3G) [G3BP1 inhibits MTOR, MTOR promotes Ferroptosis; validated; PMID 36450665] After the overexpression of G3BP1 in the liver, the ferroptosis level was decreased, the ratio of nuclear P53 to total P53 protein was decreased, and SLC7A11 mRNA levels were increased [G3BP1 promotes p53, p53 promotes SLC7A11, SLC7A11 inhibits Ferroptosis; validated; PMID 37243773] Endogenous knockdown of G3BP1 and HMGA2 in PC3 cells promotes ferroptosis sensitivity [G3BP1 inhibits Ferroptosis; validated; PMID 37113783]
KRT18: Keratin 18 Depletion as a Possible Mechanism for the Induction of Apoptosis and Ferroptosis in the Rat Hippocampus After Hypobaric Hypoxia [KRT18 inhibits Ferroptosis; predicted; PMID 36395917]
GRN: Our results indicate that PGRN derived from microglial lysosomes effectively inhibits ferroptosis during ischemic brain injury, identifying it as a promising target for ischemic stroke therapy [GRN inhibits lipid ROS, lipid ROS promotes Ferroptosis; validated; PMID 36514959]
LAMTOR5: Regarding the molecular mechanism, HBXIP transcriptionally induced the expression of stearoyl-CoA desaturase (SCD) via coactivating the transcriptional factor ZNF263, resulting in the accumulation of free fatty acids and suppression of ferroptosis [LAMTOR5 promotes ZNF263,ZNF263 promotes SCD, SCD inhibits Ferroptosis; validated; PMID 36109580]
SPDYA: Overexpression of SPY1 inhibits ferroptosis in ALS [SPDYA inhibits TFR1, TFR1 promotes Ferroptosis, SPDYA promotes GCH1, GCH1 promotes BH4, BH4 inhibits Ferroptosis; validated; PMID 36443440]
POU2F2: Knockdown of POU2F2 Exacerbated Neuronal Impairment and Aggravated Oxidative Stress and Ferroptosis in OGD/R-Treated Primary Neurons [POU2F2 promotes SESN2, SESN2 inhibits Ferroptosis; validated; PMID 36306010] POU2F2 upregulated PTPRG-AS1 to inhibit ferroptosis in triple-negative breast cancer by miR-376c-3p/SLC7A11 [POU2F2 promotes PTPRG-AS1, PTPRG-AS1 :-; miR-376c-3p, miR-376c-3p inhibits SLC7A11, SLC7A11 inhibits Ferroptosis; validated; PMID 38318853]
KLF15: KLF15 knockdown blocks ELA-meidated benificial roles in the ferroptosis and ROS generation in DOX-pretreated rat aortic AFs [KLF15 promotes (Nrf2/SLC7A11/GPX4), (Nrf2/SLC7A11/GPX4) inhibits Ferroptosis; validated; PMID 36510036] Notably, the overexpression of KLF15 attenuated ferroptosis, as evidenced by a decrease in the lipid peroxidation marker of malondialdehyde and the upregulation of glutathione peroxidase 4 (GPX4), while KLF15 knockdown with shRNA exerted the opposite effect [KLF15 promotes (NRF2/GPX4), (NRF2/GPX4) inhibits Ferroptosis; validated; PMID 37833977]
NTRK2: TrkB agonist N-acetyl serotonin promotes functional recovery after traumatic brain injury by suppressing ferroptosis via the PI3K/Akt/Nrf2/Ferritin H pathway [NTRK2 promotes (PI3K/Akt/Nrf2), (PI3K/Akt/Nrf2) inhibits Ferroptosis; validated; PMID 36493983]
NTN1: Netrin-1 upregulates GPX4 and prevents ferroptosis after traumatic brain injury via the UNC5B/Nrf2 signaling pathway [NTN1 promotes (UNC5B/Nrf2), (UNC5B/Nrf2) promotes GPX4, GPX4 inhibits Ferroptosis; validated; PMID 36468399]
MIR217: miR-217 inhibits ferroptosis of T24 cells [MIR217 inhibits Ferroptosis; validated; PMID 36461670]
SND1: Inhibition of SND1 overcomes chemoresistance in bladder cancer cells by promoting ferroptosis [SND1 promotes GPX4, GPX4 inhibits Ferroptosis; validated; PMID 36453257]
METTL16: METTL16 epigenetically enhances GPX4 expression via m6A modification to promote breast cancer progression by inhibiting ferroptosis [METTL16 promotes GPX4, GPX4 inhibits Ferroptosis; validated; PMID 36434904]
CST1: CST1 reduces intracellular ROS and inhibits ferroptosis through GPX4 [CST1 promotes GPX4, GPX4 inhibits Ferroptosis; validated; PMID 36369321]
FTO: FTO enhances radioresistance by repressing radiation-induced ferroptosis in NPC [FTO promotes OTUB1, OTUB1 inhibits Ferroptosis; validated; PMID 36343416] As-IV promoted the transcription of Fto by upregulating Atf3, resulting in decreased m6 A levels of Acsl4, thus, improving neuronal injury in IS by inhibiting ferroptosis [FTO inhibits ACSL4, ACSL4 :+: Ferroptosis; validated; PMID 37300304] These data indicated that upregulation of FTO alleviated SA-induced ferroptosis in BMSCs [FTO inhibits MDM2, MDM2 promotes TLR4, TLR4 promotes Ferroptosis; validated; PMID 38165230] Overexpression of FTO inhibited the ferroptosis of neurons [FTO inhibits FTH1, FTH1 promotes Ferroptosis; validated; PMID 39180207] FTO overexpression attenuated LPS-induced cardiomyocytes injury and ferroptosis [FTO inhibits BACH1, BACH1 promotes Ferroptosis; validated; PMID 38897256] FTO protects against DOX-induced cardiotoxicity by inhibiting ferroptosis [FTO promotes P53, P53 promotes P21, P21 promotes Nrf2, Nrf2 inhibits Ferroptosis; validated; PMID 38316068] FTO ameliorates older HIRI by inhibiting ferroptosis [FTO inhibits ACSL4, ACSL4 promotes Ferroptosis, FTO inhibits TFRC, TFRC promotes Ferroptosis; validated; PMID 38834654] FTO protects the integrity of BTB by inhibiting ferroptosis in TM4 cell during BPF exposure [FTO inhibits YTHDF1, YTHDF1 promotes TfRc, TfRc promotes Ferroptosis, FTO inhibits YTHDF2, YTHDF2 inhibits SLC7A11, SLC7A11 inhibits Ferroptosis; validated; PMID 38996995] The results demonstrated that FTO alleviated macrophage inflammation by inhibiting ferroptosis [FTO inhibits ACSL4, ACSL4 promotes Ferroptosis; validated; PMID 39004378] Notably, USP18 maintains FTO stability, contributing to the removal of NCOA4 m6A modification and the suppression of NCOA4 translation, which consequently inhibits ferritinophagy-mediated ferroptosis to attenuate cerebral I/R injury [FTO inhibits NCOA4, NCOA4 promotes Ferroptosis; validated; PMID 39331352]
SATB1: Inhibition of SATB1 significantly reduced SLC7A11-HO-1 and significantly attenuated the anti-ferroptosis effects of DHI in the OGD model [SATB1 promotes (SLC7A11/HO-1), (SLC7A11/HO-1) inhibits Ferroptosis; validated; PMID 36274077]
ASAP2: The inhibition of ASAP2 promoted ferroptosis in model of DN [ASAP2 inhibits miR-770-5p, miR-770-5p inhibits  SOX2, SOX2 promotes SLC7A11, SLC7A11 inhibits Ferroptosis; validated; PMID 36153434]
CSE: We then found that downregulation of CSE sensitized cells to ferroptosis , whereas its upregulation made cells more resistant  [CSE inhibits Ferroptosis; validated; PMID 36109647]
SQOR: Depletion of the persulfide-generating enzyme sulfide:quinone reductase (SQR) increased ferroptosis sensitivity [SQOR inhibits Ferroptosis; validated; PMID 36109647] Importantly, SQOR knockout significantly aggravates cisplatin-induced ferroptosis by promoting mitochondrial dysfunction in renal tubular epithelial cells (RTECs) [SQOR inhibits Ferroptosis; validated; PMID 38052107]
CPLX2: Downregulation of CPLX2 Promotes Ferroptosis and Apoptosis of HCC [CPLX2 inhibits Ferroptosis; validated; PMID 36107387]
circCMTM3: CircCMTM3 promoted the carcinogenesis through inhibiting ferroptosis by recruiting IGF2BP1 to increase PARK7 stability in HCC, suggesting that cicrCMTM3 may be an important marker for HCC treatment [circCMTM3 promotes PARK7, PARK7 inhibits Ferroptosis; validated; PMID 36586770]
SLC47A1: SLC47A1 is a repressor of ferroptosis [SLC47A1 inhibits Ferroptosis; validated; PMID 36575162]
